Organism: Sus scrofa
Source: Gene Ontology annotations
Aspect: biological process
Evidence codes: IBA biological aspect of ancestor; IEA electronic annotation; ISS sequence or structural similarity

Genes annotated directly (4):
- RPL11 (ribosomal protein L11): involved in, ISS
- LMNA (lamin A/C): involved in, ISS
- TOR1B (torsin family 1 member B): involved in, IBA
- GCKR (glucokinase regulator): involved in, IBA

Genes annotated directly: involved in, IEA (19):
- BRAT1 (BRCA1 associated ATM activator 1)
- CALR (calreticulin)
- CNEP1R1 (CTD nuclear envelope phosphatase 1 regulatory subunit 1)
- COL1A1 (collagen type I alpha 1 chain)
- CTDNEP1 (CTD nuclear envelope phosphatase 1)
- DVL1 (dishevelled segment polarity protein 1)
- HHEX (hematopoietically expressed homeobox)
- IPO4 (importin 4)
- MDM2 (MDM2 proto-oncogene)
- MSX1 (msh homeobox 1)
- NUAK2 (NUAK family kinase 2)
- PIKFYVE (phosphoinositide kinase, FYVE-type zinc finger containing)
- PML (PML nuclear body scaffold)
- RAP1GDS1 (Rap1 GTPase-GDP dissociation stimulator 1)
- SIX4 (SIX homeobox 4)
- TOPORS (TOP1 binding arginine/serine rich protein, E3 ubiquitin ligase)
- XPA (XPA, DNA damage recognition and repair factor)
- ZBTB7A (zinc finger and BTB domain containing 7A)
- ZNF200 (zinc finger protein 200)

Further genes annotated to more specific terms (95):
- A0A8W4F7V8
- A0A8W4FF30
- A0A8W4FJ50
- A0A8W4FRL2
- AKIRIN2 (akirin 2)
- APPL2 (adaptor protein, phosphotyrosine interacting with PH domain and leucine zipper 2)
- ARL2BP (ADP ribosylation factor like GTPase 2 binding protein)
- ATF2 (activating transcription factor 2)
- BARD1 (BRCA1 associated RING domain 1)
- BCL3 (BCL3 transcription coactivator)
- E2F3 (E2F transcription factor 3)
- EIF4ENIF1 (eukaryotic translation initiation factor 4E nuclear import factor 1)
- F1SRM6
- FAM53A (family with sequence similarity 53 member A)
- FAM53B (family with sequence similarity 53 member B)
- FAM53C (family with sequence similarity 53 member C)
- FAM76B (family with sequence similarity 76 member B)
- FYRD1 (FYRN and FYRC domains INO80 complex interactor 1)
- G2E3 (G2/M-phase specific E3 ubiquitin protein ligase)
- GPN1 (GPN-loop GTPase 1)
- HEATR1 (HEAT repeat containing 1)
- HIKESHI (heat shock protein nuclear import factor hikeshi)
- IPO11 (importin 11)
- IPO13 (importin 13)
- IPO5 (importin 5)
- IPO8 (importin 8)
- IPO9 (importin 9)
- KPNA1 (karyopherin subunit alpha 1)
- KPNA2 (karyopherin subunit alpha 2)
- KPNA3 (karyopherin subunit alpha 3)
- KPNA4 (karyopherin subunit alpha 4)
- KPNA5 (karyopherin subunit alpha 5)
- KPNA6 (karyopherin subunit alpha 6)
- KPNA7 (karyopherin subunit alpha 7)
- KPNB1 (karyopherin subunit beta 1)
- LMNB1 (lamin B1)
- LOC102165761 (heterogeneous nuclear ribonucleoprotein U)
- LOC110258677
- MMP12 (matrix metallopeptidase 12)
- NOC4L (nucleolar complex associated 4 homolog)
- NOP14 (NOP14 nucleolar protein)
- NOP53 (NOP53 ribosome biogenesis factor)
- NOTCH1 (notch receptor 1)
- NPAP1 (nuclear pore associated protein 1)
- NPM1 (nucleophosmin 1)
- NUP107 (nucleoporin 107)
- NUP133 (nucleoporin 133)
- NUP153 (nucleoporin 153)
- NUP155 (nucleoporin 155)
- NUP160 (nucleoporin 160)
- NUP188 (nucleoporin 188)
- NUP214 (nucleoporin 214)
- NUP35 (nucleoporin 35)
- NUP50 (nucleoporin 50)
- NUP62 (nucleoporin 62)
- NUP85 (nucleoporin 85)
- NUP88 (nucleoporin 88)
- NUP93 (nucleoporin 93)
- NUP98 (nucleoporin 98 and 96 precursor)
- NUTF2 (nuclear transport factor 2)
- PGR (progesterone receptor)
- POM121C (POM121 transmembrane nucleoporin C)
- PRICKLE1 (prickle planar cell polarity protein 1)
- PTTG1IP (PTTG1 interacting protein)
- RAN (RAN, member RAS oncogene family)
- RANBP6 (RAN binding protein 6)
- RANGAP1 (Ran GTPase activating protein 1)
- RGPD4 (RANBP2 like and GRIP domain containing 4)
- RPAIN (RPA interacting protein)
- RPF2 (ribosome production factor 2 homolog)
- RRP7A (ribosomal RNA processing 7 homolog A)
- RRS1 (ribosome biogenesis regulator 1 homolog)
- SEC13 (SEC13 homolog, nuclear pore and COPII coat complex component)
- SIRT6 (sirtuin 6)
- SKP1 (S-phase kinase associated protein 1)
- SNUPN (snurportin 1)
- SPRN (shadow of prion protein)
- SQSTM1 (sequestosome 1)
- STAT3 (signal transducer and activator of transcription 3)
- STK3 (serine/threonine kinase 3)
- STK4 (serine/threonine kinase 4)
- SUN1 (Sad1 and UNC84 domain containing 1)
- SUPT7L (SPT7 like, STAGA complex subunit gamma)
- TAF3 (TATA-box binding protein associated factor 3)
- TAF8 (TATA-box binding protein associated factor 8)
- TENT4B (terminal nucleotidyltransferase 4B)
- TERT (telomerase reverse transcriptase)
- TMCO6 (transmembrane and coiled-coil domains 6)
- TMEM147 (transmembrane protein 147)
- TNPO1 (transportin 1)
- TNPO2 (transportin 2)
- TNPO3 (transportin 3)
- TPR (translocated promoter region, nuclear basket protein)
- UTP25 (UTP25 small subunit processome component)
- WRAP53 (WD repeat containing antisense to TP53)

GO term: protein localization to nucleus
A process in which a protein transports or maintains the localization of another protein to the nucleus.
Identifier: GO:0034504
Synonyms: protein localisation to nucleus; protein localization in cell nucleus; protein localization in nucleus
Parent terms: is a protein localization to organelle
Child terms with annotated genes: protein import into nucleus (72); maintenance of protein location in nucleus (12); protein localization to nuclear envelope (4); protein localization to nucleolus (9); protein localization to condensed nuclear chromosome (1); protein localization to nucleoplasm (3)
